Organism: Homo sapiens
Source: DSigDB
Evidence: approved drug, PubChem bioassay activity

Targets (3):
- AGTR1 (angiotensin II receptor type 1): Ki 0.0008 uM
- CYP3A4 (cytochrome P450 family 3 subfamily A member 4): Potency 15.8489 uM
- PPARG (peroxisome proliferator activated receptor gamma): Ratio Potency (uM) 9.52052 uM

Compound: irbesartan
